TMPO-AS1 (TMPO antisense RNA 1)
Homo sapiens, LncTarD

Positively regulated targets (8):
- E2F2 (E2F transcription factor 2): Gallbladder cancer, ceRNA(miR-1179), apoptosis process(+);cell invasion(+);cell proliferation(+);epithelial to mesenchymal transition(+); PMID 34777589
- EBF1 (EBF transcription factor 1): Urinary bladder cancer, ceRNA(miR-98-5p), cell growth(+);cell migration(+);cell invasion(+); PMID 32087328
- GOT1 (glutamic-oxaloacetic transaminase 1): Hepatocellular carcinoma, ceRNA(miR-429), apoptosis process(-);cell proliferation(+);; PMID 32988599
- HIF1A (hypoxia inducible factor 1 subunit alpha): Retinoblastoma, ceRNA(miR-199a-5p), cell proliferation(-);cell migration(-);cell invasion(-);cancer progression(+); PMID 32139259
- SOX12 (SRY-box transcription factor 12): Lung adenocarcinoma, ceRNA(miR-326), cell proliferation(+);apoptosis process(-); PMID 33293866
- SOX4 (SRY-box transcription factor 4): Gastric cancer, ceRNA(miR-140-5p), cell proliferation(+);cell migration(+);cell invasion(+); PMID 32110100
- TMEFF2 (transmembrane protein with EGF like and two follistatin like domains 2): Ovarian cancer, ceRNA(miR-200c), cell invasion(+);cell metastasis(+);chemoresistance(+);epithelial to mesenchymal transition(+);PI3K/AKT signaling pathway(+); PMID 32497621
- TMPO (thymopoietin): Non-small cell lung cancer, cell proliferation(+);cell migration(+);cell invasion(+);cell growth(+); PMID 31230752

Negatively regulated targets (2):
- miR-383-5p: Malignant glioma, sponge, cell proliferation(+);cell migration(+);cell invasion(+); PMID 33262650
- miR<U+2011>140<U+2011>5p: Breast cancer, sponge, cell migration(+);cell invasion(+);colony formation(+);cell viability(+);cell migration(+); PMID 33235626
